Organism: Homo sapiens
Source: Harmonizome dataset HMDB Metabolites of Enzymes
Set type: metabolite
Association: protein-metabolite associations by manual literature curation
Measurement: association by literature curation

Genes (80):
- ACAP1 (ArfGAP with coiled-coil, ankyrin repeat and PH domains 1)
- ASAP1 (ArfGAP with SH3 domain, ankyrin repeat and PH domain 1)
- ATP10A (ATPase phospholipid transporting 10A (putative))
- ATP10B (ATPase phospholipid transporting 10B (putative))
- ATP10D (ATPase phospholipid transporting 10D (putative))
- ATP11A (ATPase phospholipid transporting 11A)
- ATP11B (ATPase phospholipid transporting 11B (putative))
- ATP11C (ATPase phospholipid transporting 11C (ATP11C blood group))
- ATP8A1 (ATPase phospholipid transporting 8A1)
- ATP8A2 (ATPase phospholipid transporting 8A2)
- ATP8B1 (ATPase phospholipid transporting 8B1)
- ATP8B2 (ATPase phospholipid transporting 8B2)
- ATP8B3 (ATPase phospholipid transporting 8B3)
- ATP8B4 (ATPase phospholipid transporting 8B4 (putative))
- ATP9A (ATPase phospholipid transporting 9A)
- CAVIN2 (caveolae associated protein 2)
- INPP5D (inositol polyphosphate-5-phosphatase D)
- INPPL1 (inositol polyphosphate phosphatase like 1)
- PIGA (phosphatidylinositol glycan anchor biosynthesis class A)
- PIGB (phosphatidylinositol glycan anchor biosynthesis class B)
- PIGC (phosphatidylinositol glycan anchor biosynthesis class C)
- PIGF (phosphatidylinositol glycan anchor biosynthesis class F)
- PIGG (phosphatidylinositol glycan anchor biosynthesis class G (EMM blood group))
- PIGH (phosphatidylinositol glycan anchor biosynthesis class H)
- PIGL (phosphatidylinositol glycan anchor biosynthesis class L)
- PIGM (phosphatidylinositol glycan anchor biosynthesis class M)
- PIGN (phosphatidylinositol glycan anchor biosynthesis class N)
- PIGO (phosphatidylinositol glycan anchor biosynthesis class O)
- PIGQ (phosphatidylinositol glycan anchor biosynthesis class Q)
- PIGS (phosphatidylinositol glycan anchor biosynthesis class S)
- PIGT (phosphatidylinositol glycan anchor biosynthesis class T)
- PIGU (phosphatidylinositol glycan anchor biosynthesis class U)
- PIGV (phosphatidylinositol glycan anchor biosynthesis class V)
- PIGW (phosphatidylinositol glycan anchor biosynthesis class W)
- PIGX (phosphatidylinositol glycan anchor biosynthesis class X)
- PIGY (phosphatidylinositol glycan anchor biosynthesis class Y)
- PIGZ (phosphatidylinositol glycan anchor biosynthesis class Z (Gwada blood group))
- PIK3C3 (phosphatidylinositol 3-kinase catalytic subunit type 3)
- PIK3CA (phosphatidylinositol-4,5-bisphosphate 3-kinase catalytic subunit alpha)
- PIK3CB (phosphatidylinositol-4,5-bisphosphate 3-kinase catalytic subunit beta)
- PIK3CD (phosphatidylinositol-4,5-bisphosphate 3-kinase catalytic subunit delta)
- PIK3CG (phosphatidylinositol-4,5-bisphosphate 3-kinase catalytic subunit gamma)
- PIP4P1 (phosphatidylinositol-4,5-bisphosphate 4-phosphatase 1)
- PIP4P2 (phosphatidylinositol-4,5-bisphosphate 4-phosphatase 2)
- PISD (phosphatidylserine decarboxylase)
- PITPNA (phosphatidylinositol transfer protein alpha)
- PITPNB (phosphatidylinositol transfer protein beta)
- PITPNC1 (phosphatidylinositol transfer protein cytoplasmic 1)
- PITPNM1 (phosphatidylinositol transfer protein membrane associated 1)
- PITPNM2 (phosphatidylinositol transfer protein membrane associated 2)
- PITPNM3 (PITPNM family member 3)
- PLA1A (phospholipase A1 member A)
- PLCB1 (phospholipase C beta 1)
- PLCB2 (phospholipase C beta 2)
- PLCB3 (phospholipase C beta 3)
- PLCB4 (phospholipase C beta 4)
- PLCD1 (phospholipase C delta 1)
- PLCD3 (phospholipase C delta 3)
- PLCD4 (phospholipase C delta 4)
- PLCE1 (phospholipase C epsilon 1)
- PLCG1 (phospholipase C gamma 1)
- PLCG2 (phospholipase C gamma 2)
- PLCH1 (phospholipase C eta 1)
- PLCH2 (phospholipase C eta 2)
- PLCXD1 (phosphatidylinositol specific phospholipase C X domain containing 1)
- PLCXD2 (phosphatidylinositol specific phospholipase C X domain containing 2)
- PLCXD3 (phosphatidylinositol specific phospholipase C X domain containing 3)
- PLCZ1 (phospholipase C zeta 1)
- PLEKHA8 (pleckstrin homology domain containing A8)
- PLSCR1 (phospholipid scramblase 1)
- PLSCR2 (phospholipid scramblase 2)
- PLSCR3 (phospholipid scramblase 3)
- PLSCR4 (phospholipid scramblase 4)
- PLSCR5 (phospholipid scramblase family member 5)
- PLTP (phospholipid transfer protein)
- PREX1 (phosphatidylinositol-3,4,5-trisphosphate dependent Rac exchange factor 1)
- PTDSS1 (phosphatidylserine synthase 1)
- PTDSS2 (phosphatidylserine synthase 2)
- PTEN (phosphatase and tensin homolog)
- TPTE2 (transmembrane phosphoinositide 3-phosphatase and tensin homolog 2)

Gene list: PIP2(20:4(5Z,8Z,11Z,14Z)/16:0)
Link: http://www.hmdb.ca/metabolites/HMDB10132
